Organism: Homo sapiens
Source: Enrichr library IDG Drug Targets 2022
Set type: protein targets of a drug or compound
Resource: https://drugcentral.org/

Genes (11):
ADAM17 ANXA1 AR FABP1 GLUL GPBAR1 IL6 NR3C1 NR3C2 PGR SERPINA6

Set: Prednisolone
